Gap junction alpha-5 protein (Cx40)
Therapeutic Target Database, literature-reported target

Gene: GJA5
Synonyms: Connexin-40
Class: Gap junction-forming connexin
Function: One gap junction consists of a cluster of closely packed pairs of transmembrane channels, the connexons, through which materials of low MW diffuse from one cell to a neighboring cell.

Drugs by highest clinical status
Investigative: octanol (inhibitor)
